# chikungunya

Organism: Homo sapiens
Source: Harmonizome dataset DISEASES Text-mining Gene-Disease Association Evidence Scores
Set type: disease
Association: gene-disease associations from automated text-mining of biomedical literature
Measurement: association by text-mining

A viral infectious disease that results_in infection located_in joint, has_material_basis_in Chikungunya virus, which is transmitted_by Aedes mosquito bite. The infection has_symptom fever, has_symptom arthralgia, and has_symptom maculopapular rash. (Human Disease Ontology, DOID_0050012)

Genes (64):
SH2D3A SH2D3C GLIPR2 ERF ERVFRD-1 CDC23 ZNF347 RAF1 SKIL ERVW-1 THAP3 LARGE1 SIK1 CXCL10 POLR2A ERV3-1 CDC27 XPR1 SCN3A CYP20A1 CXCL9 SCN8A SMAD6 BST2 TMSB10
CLNK INTS11 CCL2 SLC4A4 MATK PRODH AMPH ATG16L1 IRF7 PHB1 NDUFS3 IL6 ERN1 PHF1 ATF6 CXCL11 IRF3 STAT1 PER3 MMP11 SOS1 TCF3 ADRB1 BECN1 HSPA8
XBP1 AGO2 CCL17 CCL4 HPGDS HLA-C SCN5A F2 DNM2 DAG1 IL13 KLRC2 APOLD1 MIF
